Organism: Homo sapiens
Source: miEAA, miRPathDB GO Biological process mature

microRNAs (6):
hsa-miR-449a, hsa-miR-146a-5p, hsa-miR-29a-3p, hsa-miR-6804-5p, hsa-miR-29b-3p, hsa-miR-34a-5p

microRNA set: response to gravity
